# Hermansky-Pudlak syndrome 1

Organism: Xenopus tropicalis
Source: Alliance of Genome Resources disease annotations
Evidence codes: IEA electronic annotation

A Hermansky-Pudlak syndrome that has material basis in homozygous or compound heterozygous mutation in the HPS1 gene on chromosome 10q24.

Associated genes (3):
- ap3d1 (adaptor related protein complex 3 subunit delta 1): implicated via orthology, IEA based on Ap3d1 (Mmu)
- hps1 (HPS1, biogenesis of lysosomal organelles complex 3 subunit 1): implicated via orthology, IEA based on HPS1 (Hsa), Hps1 (Mmu)
- rab27a (RAB27A, member RAS oncogene family): implicated via orthology, IEA based on Rab27a (Mmu)

Identifier: DOID:0060539
Synonyms: albinism with hemorrhagic diathesis and pigmented reticuloendothelial cells; delta storage pool disease; HPS1; HPS1-RELATED CONDITION
Parent terms: is a Hermansky-Pudlak syndrome; is a Albinism
